GO term: circadian sleep/wake cycle process
Species: Macaca mulatta
Database: Gene Ontology annotations
Description: A behavioral process involved in the cycle from wakefulness through an orderly succession of sleep states and stages that occurs on an approximately 24 hour rhythm.
Identifier: GO:0022410
Parent terms: is a circadian behavior; part of circadian sleep/wake cycle
Aspect: biological process
Evidence codes: IEA electronic annotation

Genes annotated directly (1):
- HCRTR2 (hypocretin receptor 2): involved in, IEA
